Transcription factor: ZNF512 (zinc finger protein 512)
Species: Homo sapiens
Database: ChEA3 tissue library, prostate
Content: genes co-expressed with the factor in samples of this tissue

Co-expressed genes (300):
AC005779.2, ARSLP1, RP11-303G3.6, WFIKKN2, CSH1, SIGLEC6, ALPI, DEFB109B, GLUD1P6, AC025263.3, REG3A, RP11-536C10.20, AC004381.8, CLDN34, IGKJ2, RP11-343C2.7, RP11-382B18.5, RPL23AP51, PARP4P3, PPP1R2P1, AC055876.1, RP11-15B24.3, DEFB109D, RP13-228J13.10, PFN1P3,
ABCB1, RP11-403P17.5, RP11-433C9.3, SIGLEC22P, RP1-172N19.1, GS1-124K5.8, AC007228.8, RP11-157L3.6, RP11-403I13.4, RP5-937E21.8, CTD-2313N18.7, RP11-215A19.2, GOLGA8M, RP11-481L19.3, RP11-586K12.13, TSSK1B, DEFB131A, AC073135.8, CICP6, AC093063.2, RP11-697N18.3, RP11-506K19.1, RP13-33H18.1, OR2A1, TMEM247,
BMS1P21, RP11-605P22.1, XX-FW81066F1.2, RP11-192I24.1, CSH2, OR6E1P, RP11-23J9.6, GOLGA2P2Y, GPR79P, LDC1P, ENPP7P1, RP11-727A23.8, TRGV1, RP11-407P15.1, FAM238A, EEF1DP2, PGA5, RP11-402G3.5, CADM3, RP11-1221G12.2, RP11-23J9.7, GS1-600G8.4, DASS-23B5.1, HSFY2, IDSP1,
OR8T1P, ANKRD62P1, SAA2-SAA4, RP4-809F18.1, CTD-2285G11.1, ENDOU, CSPG4P5, ENPP7P7, OR5BT1P, GS1-259H13.13, CTD-2547E10.6, RP4-614O4.11, RP11-123K3.4, AL365273.1, RP11-77K12.5, RP13-210D15.4, IGKJ1, RAB40AL, ENPP7P4, BCRP7, INHCAP, RP11-1223D19.1, GCSHP3, SPDYE18, RP11-193F5.4,
BPIFB9P, RP11-885B4.2, OR7E101P, TRGV5, AC023908.1, AP005242.1, ANKFN1, CHST4, CTXN2, UBE2Q2P11, AC016582.2, ANTXRLP1, RP11-536C10.12, MRPL35P3, RP11-844P9.2, HCG27, FGF10, RP11-212P7.1, ESRRAP2, RP11-100G15.10, KLF17P2, CTD-2649C14.1, AP002884.2, RP11-795F19.5, RP11-508N22.9,
CD99P1, RP11-145E5.5, RP11-182J1.14, RP11-141C7.5, RP11-369J21.13, CYP2G1P, RP11-392E22.5, CDX1, CAPN3, RP11-98L5.5, RBMY2BP, MRPL42P4, FAM74A3, SMIM2, RP11-236F9.2, RP11-402G3.3, ADGRG3, FAM90A2P, IL21, UBE2Q2P6, RP11-727A23.1, PRSS51, RP11-342A23.1, PCBP2, ZNF705A,
RP11-505K9.4, LILRA4, OR9K1P, DEFB109A, PGBD4P3, RFPL1, RP11-403F21.4, SPTLC1P1, ENPP7P3, AC010642.2, BMS1P3, AC090774.2, RP13-210D15.9, AC092835.2, TRDC, CYP4A26P, CTB-161M19.2, DMBT1, BMS1P7, RNF186, RP11-474N8.9, RPSAP41, LINC00674, KIZ, GRIFIN,
FAM187B2P, RP11-343C2.9, CYP4F24P, RPL23AP53, RP1-37E16.12, GOLGA8O, C3orf85, RP11-346J10.2, ANKRD18CP, IMPA1P1, FAM86KP, AC108938.5, CLCP1, RP11-64D22.5, ZCCHC18, ATE1OSP, NRN1L, MIPEPP3, C5orf67, SMURF2P1, PYY2, MTTP, ULK4P1, LGALS17A, OR7E12P,
RP11-119D9.4, PTP4A1P6, IFITM4P, CTD-2666L21.1, TSSK2, ULK4P2, NME2P1, PIK3R6, OR5BK1P, TBC1D26, RP11-141C7.2, OR5E1P, RP11-69H7.2, PKD1L3, FIGNL2, RP3-370M22.8, PPP1R2P4, RPL13P6, RP11-73B2.6, FDPSP7, SLC6A21P, TEX21P, TCP10L, RP11-81A22.5, RP11-404P21.9,
CLEC20A, ZBTB45P1, AC093724.2, CLEC19A, OR5AH1P, CTD-2104P17.1, MRPS31P4, GIMD1, ATXN3L, ACKR5, UGT2A3, KRT8P47, IDI2, CR848007.2, FAM86FP, VPS11, RP11-100G15.12, MALRD1, CCDC33, REP15, CICP4, RP11-741G21.1, KCNE5, XXBAC-BPG181B23.6, CCL27,
RP11-340E6.1, RPL23AP11, GS1-114I9.3, GUCY2C, PLGLB2, RP11-330M2.4, PTCHD3P1, RP11-214K3.25, SIGLEC17P, RNASE4, GPR65, ACOT6, CELF6, UBE2Q2P16, RP11-206L10.8, ZBTB32, RP11-266K4.1, AGAP13P, HAND2, HMGN2P27, EEF1DP7, RP11-551L14.8, NR2E3, RP11-231I13.2, LA16C-60G3.6,
MOXD2P, DRICH1, OR52V1P, RP11-113C12.4, TCAF2P1, RP11-55J15.2, MGAM2, RP11-106M3.2, ADH1A, PDE4DIPP4, RP11-65B7.2, FAM91A3P, RAB28P5, TRGV3, CSPG4P13, RP11-401E9.3, HCG22, LGALS9DP, ENPP7P2, CCDC175, PTMAP3, C14orf180, RPS21P4, NINJ2, UBE2L4
